Gene list: Rab protein signal transduction (GO:0032482)
Species: Danio rerio
Database: FishEnrichr library GO Biological Process 2018
Set type: genes annotated to a Gene Ontology biological process

Genes (51):
rab1ab, rab20, rab34a, rab5c, rab3da, rab32a, rab1aa, rab23, rab33a, rab3aa, rab25a, rab18b, rab21, rab38c, zgc:100918, zgc:101559, si:dkey-16l2, rab32b, rab40c, rab5ab, rab18a, rab3ab, rabl3, rab31, rab36,
rab34b, rab6ba, rab7a, rab42a, rab9a, rab44, rab25b, rab30, rab7b, rab22a, rab24, rab38b, rabl2, LOC100330257, rab2a, rab43, rab5aa, rab5b, rab41, rab40b, rab3db, rab6bb, rab11ba, zgc:162171, si:dkey-34d22,
rab11bb
